Organism: Homo sapiens
Source: ChEA3 tissue library, urinary
Content: genes co-expressed with the factor in samples of this tissue

Co-expressed genes (300):
HOXA7, CWC15, GABARAP, RP11-834C11.7, TZMP1, UBE2L3, SMCO4, PAIP2, GPS2, MDP1, ABHD16A, SRA1, CTD-2574D22.6, NBDY, AC000095.12, AP003419.11, OVCA2, SNAPC5, IK, RP11-643G16.4, RPL23AP65, PABPC1P4, PGAM2, PRPF18, MED28P7,
NOL12, MYG1, RP11-756A22.7, FBP2, RP11-89K11.1, NSFL1C, SYNJ2BP-COX16, BBOF1, LIAT1, MBLAC1, PIGBOS1, ZNF32, RP11-529H20.3, AK1, MRPL36, RPS4XP16, FAM187A, RP11-727A23.1, BMS1P12, RP11-467J12.4, MED4, SPAAR, ACSM5P1, RP11-434D12.1, C1QTNF9B,
REP15, ZDHHC4, RP11-65N13.6, NPPA, NUDT7, NUPR2, ATG101, RAB3A, RPS10P2, CSNK2A3, TP53TG3D, RP11-104G3.2, RP11-214K3.25, RP11-213G2.1, GLUD1P2, LRCOL1, CCPG1, SMIM26, EEF1DP2, ABHD11, C16orf46, CSPG4P13, TRDC, RP11-134G8.6, TSTD3P,
HOXA6, RP11-262H14.11, ANKRD62P1, DNAAF4, RP11-204M4.2, RNASE2, TRIM26BP, TEN1, RP3-511B24.5, OR7E47P, OR6E1P, ACOT6, AC007272.3, TMEM191B, RP11-343C2.7, CTD-2666L21.1, RP11-464D20.2, RP11-605P22.1, VPS11, CHMP4A, RP11-475I24.9, PCBP2, RNASE3, RP11-322E11.6, TRGV3,
PSPC1P1, RP11-50E11.2, RP11-574E24.3, CATSPERZ, C14orf180, MGAM2, RP11-73B2.6, SRP54-AS1, RBBP4P2, AC018735.1, CCDC175, LMO7DN, RP13-210D15.4, RP1-172H20.4, ST13P5, CDIPTOSP, CYP4F25P, OR52V1P, PGBD4P3, FAM161B, C15orf61, AC090958.5, RP11-157L3.6, ARL2BP, CLDN34,
ENPP7P3, RP11-267J23.4, AC007389.1, ATE1OSP, CYP2G1P, NRN1L, AC027682.1, RP11-111F5.5, RP11-343C2.9, ZFP92, RP11-193F5.4, SUGT1P1, RP5-937E21.8, RP11-119J18.1, ESRRAP2, AC018804.6, CCDC196, CTD-2285G11.1, RP11-84A14.6, RP11-119D9.4, FAM187B2P, ANKRD36BP1, RP11-702H23.2, SMIM2, RP11-23J9.6,
NINJ2, OR2A42, RP1-172N19.1, AC009120.3, WASHC2FP, RP11-134E15.1, UCHL3, MTLN, SLC22A4, RAB40AL, UBXN8, OR3A3, AC213203.1, CTXN2, RP11-407P15.1, FTH1P8, GLUD1P6, RBFOX1, RP5-875O13.6, HMGN2P27, HMGN2P36, POLDIP2, FSIP1, ST7, XX-FW81066F1.2,
RPL7P60, RP11-264F23.1, MRPL46, LILRA3, ASRGL1, OR7E14P, YTHDF3, RPS10P28, FTH1P11, GABARAPL1, CCM2L, HMGB1P35, SPNS1, SMIM10L2B, OR2A1, GRIFIN, CR848007.2, HMGB3P20, OR5AH1P, ZNF883, RP4-614O4.11, RP11-141C7.2, RP11-346J10.2, CHRM1, SAA2-SAA4,
RP11-403I13.9, XXBAC-BPG32J3.20, AC004381.8, PTP4A1P6, GS1-259H13.13, SAPCD1, PGA5, SCAMP1, R3HDM2, LAP3, LINC00674, FAM86B2, VMA12, FAM86FP, MIPEPP3, RP11-795F19.5, CEP164P1, MRPS31, INCA1, PNOC, PFN1P3, ERICH6, ANG, BMS1P21, BRD3OS,
IGKJ2, OR51K1P, XXBAC-BPG181B23.6, NR2E3, RP11-369J21.13, LINC02881, MBL1P, RP11-392E22.5, KIAA0040, RP11-123K3.4, TRGV1, AC138028.1, DEFB109D, ZNF729, OFD1P6Y, RP11-505K9.4, RP11-58C22.1, RP11-690I21.3, RP11-236F9.2, SULT1A2, RP11-330M2.4, PLA2G15, RP11-119F19.4, ST3GAL1P1, AC016582.2,
SIGLEC22P, HNRNPA1P7, SNAPC5P1, RPS21P4, LGALS9DP, RP13-512J5.1, RP11-403F21.4, YWHAEP7, RP11-586K12.13, AC144568.4, CBY1, PINK1, AGAP7P, KRT18P12, BTNL10P, WHR1, PDE4DIPP4, NKX6-2, VXN, PKD1L3, AC007228.8, SERGEF, SORD2P, RP11-301M17.1, HMGN2P28,
PRSS51, NAA60, RP11-96L14.7, NTF3, RNASE4, H3P4, RPL23AP51, RP11-100G15.10, AC023908.1, RP11-81A22.5, RP11-474N8.9, RP11-27I1.4, AGAP13P, PPP1R2P1, RP11-260N14.1, CTD-2313N18.7, COQ10A, GCSHP3, DUXAP4, KHDRBS2, GJA5, E2F4, KRTAP5-2, CCL27, PPP1R2

Transcription factor: HOXB7 (homeobox B7)
